GO term: UFM1 conjugating enzyme activity
Species: Rattus norvegicus
Database: Gene Ontology annotations
Description: Isoenergetic transfer of UFM1 from one protein to another via the reaction X-UFM1 + Y = Y-UFM1 + X, where both the X-UFM1 and Y-UFM1 linkages are thioester bonds between the C-terminal amino acid of UFM1 and a sulfhydryl side group of a cysteine residue.
Identifier: GO:0061657
Parent terms: is a ubiquitin-like protein conjugating enzyme activity; is a UFM1 transferase activity
Aspect: molecular function
Evidence codes: IEA electronic annotation; ISO sequence orthology; ISS sequence or structural similarity

Genes annotated directly (1):
- Ufc1 (ubiquitin-fold modifier conjugating enzyme 1): enables, IEA; ISS; ISO
